# developmental delay, impaired growth, dysmorphic facies, and axonal neuropathy

Organism: Homo sapiens
Source: GenCC gene-disease validity submissions

Genes (1):
- MORC2 (MORC family CW-type zinc finger 2): strong (autosomal dominant, Labcorp Genetics (formerly Invitae)) PMID:26659848 PMID:27105897; strong (autosomal dominant, G2P) PMID:26497905 PMID:26659848

Identifier: MONDO:0030835
